Organism: Homo sapiens
Source: miEAA, NPInter precursor

microRNAs (2):
- hsa-mir-181c
- hsa-mir-181d

microRNA set: OSBPL8
